# claudication

Organism: Homo sapiens
Source: Harmonizome dataset GeneRIF Biological Term Annotations
Set type: biological term
Association: gene-biological term associations from literature-supported statements describing functions of genes
Measurement: association by literature curation

Genes (12):
VEGFA, UGT1A1, IGF1, B2M, TGFB1, CRP, TNF, IL10, MT-ND1, COL18A1, CD40LG, KLRB1
